Organism: Homo sapiens
Source: ChEA3 tissue library, prostate
Content: genes co-expressed with the factor in samples of this tissue

Co-expressed genes (300):
CFAP221, IGFL4, EFCAB6, TMEM213, PPP5D1P, SLFN12L, AP3B2, PRDM7, LIN28A, OLA1P3, CTC-281F24.3, CCDC30, ZNF670-ZNF695, ASPA, TMC2, ZNF850, GYG2P1, CFAP97D1, NANOG, SLC24A4, NPAP1, POU5F2, GABPB2, THAP6, SLC14A2,
ZDHHC15, DRC8, RP5-1000K24.2, MEFV, AGO3, FCRL5, RP11-111M22.2, ZNF382, TTC34, SPATA6L, LRRC74B, KIAA2012, ZNF283, C5AR2, MYO15A, TPH2, AL023806.1, HYKK, PCDHA4, CAPS2, ODF2L, ZNF429, ZNF233, CTCFL, GIPR,
KCNV1, XKR4, NIBAN3, CTD-2554C21.2, RP11-307A17.2, SANBR, ADH4, CPN2, PDE6A, RABGAP1L, WHAMMP2, ZNF568, ATP6V0A2, ZNF200, AP002962.1, SLC1A6, GALR1, CTD-2311M21.2, ZNF660, EYS, ZNF713, ALG11, TEX9, KIR3DX1, NXNL2,
ZNF347, ADGRE2, AC000367.1, DELEC1, EPPIN, ZNF37BP, IL12RB1, FBXO24, ASB4, AP4S1, ZC3H12D, RGR, RPS6KA5, ZBTB8B, GADL1, CHRNA7, ZNF383, ITK, ZFP14, RP11-455G16.1, SHC4, RP11-229P13.2, EFCAB5, ZNF519, SLC4A8,
TMEM236, FBXL2, OPRM1, WHAMMP3, CYB5R5, SCN3B, ALG14, TRIM73, C12orf76, RP11-386I23.1, GNRHR2, MCF2L2, NLRP12, LINC02898, SPEF2, TMEM78, CLEC4E, DNAJC24, RP11-484L7.2, ARHGAP15, RNF125, ABRAXAS1, KLF8, SLC7A14, LRMDA,
MTO1, ABCA9, RP11-646I6.3, TESPA1, CHRM5, CATSPERG, HTN1, GPR137C, ZNF891, STK33, GLIPR1L2, ACBD7, GPALPP1, CCDC148, ZNF101, CA5A, RP11-153M7.3, DCDC1, ZNF493, USP33, TAC4, ZFP42, TEX35, KLHL6, CCDC122,
NECTIN4-AS1, AC007326.1, TSPAN10, RP11-568K15.1, CCDC171, C4BPB, SLC35A3, HELB, ZNF774, GSG1, KLHL33, RGSL1, TM2D1, ATP10B, ARL10, ZNF611, HCAR1, KLRD1, CACNG8, PGBD2, PRDM5, RP11-454F8.2, TCEANC2, RP11-74M13.4, ZNF555,
SAG, LCLAT1, ZNF280D, TMEM266, SPATA17, USHBP1, SCRG1, CDH6, ZNF431, HINFP, C8orf34, CEP112, MORN3, SCART1, HTN3, ZNF490, ZNF506, KIF6, RAD51D, ZNF546, ZNF470, ZC3H11D, AMN1, ZNF793, KCNE4,
DDHD1, CRX, NTRK3, SLC9A4, HTRA4, SCN1A, PLEKHA5, ABHD12B, ABCA6, TOGARAM2, POLN, NUGGC, RPAP2, AC156455.2, LRRC57, NEDD4, ZBTB25, MDM4, ZNF527, C12orf60, TMEM182, SLC35E3, TRAPPC3L, ERVW-1, ZSCAN30,
SFT2D2, TYW5, CTD-2245F17.3, TUT4, ZNF426, ACSM2B, UBXN2A, MAB21L3, PPP2R2B, RP11-153I24.5, ZNF333, SPN, DNAL1, EFCAB3, KYNU, MIPOL1, TTC7B, AKR1B15, ZNF675, GDAP2, RP5-1063M23.3, CHP2, ZNF234, SLC38A6, ACOT11,
CACNA1A, NOS1, FAM227A, TCF23, POC1B, CD226, UGGT2, B4GALNT2, RP11-58E21.1, CYB5R4, FGF13, FAM106A, CD3G, DET1, GLRA3, DLEU1, SRD5A1, C4orf36, RP11-44F14.1, C2orf92, MGAT4C, FOXL2NB, ZNF667, AL049794.1, ANKLE1,
RP11-15J10.8, GTF2IP7, INTU, TCAF2, NOPCHAP1, WDPCP, ATCAY, ATAD2B, IFT81, IDO2, BCO2, CACNB4, ZNF445, APOL4, CSF2RA, DYNAP, FMO5, IRAK1BP1, MBD5, CORIN, KCNE1, KIAA1328, CDKL5, INO80C, FRK

Transcription factor: ZNF225 (zinc finger protein 225)
